GO term: caspase binding
Species: Bos taurus
Database: Gene Ontology annotations
Description: Binding to a caspase family protein.
Identifier: GO:0089720
Parent terms: is a protease binding
Aspect: molecular function
Evidence codes: IBA biological aspect of ancestor; IEA electronic annotation; ISS sequence or structural similarity

Genes annotated directly (4):
- FADD (Fas associated via death domain): enables, ISS; IBA; IEA
- NLRC4 (NLR family CARD domain containing 4): enables, IEA
- NOL3 (nucleolar protein 3): enables, IBA; IEA
- RIPK2 (receptor interacting serine/threonine kinase 2): enables, IEA
